Disease: myopathy
Species: Homo sapiens
Database: GenCC gene-disease validity submissions
Identifier: MONDO:0005336

Genes (4):
- COL6A6 (collagen type VI alpha 6 chain): limited (autosomal recessive, Ambry Genetics)
- MYBPC1 (myosin binding protein C1): strong (autosomal dominant, PanelApp Australia) PMID:20045868 PMID:22610851
- P2RX6 (purinergic receptor P2X 6): limited (autosomal recessive, Ambry Genetics)
- PACSIN3 (protein kinase C and casein kinase substrate in neurons 3): moderate (autosomal recessive, Ambry Genetics); moderate (autosomal recessive, PanelApp Australia) PMID:38637313; moderate (autosomal recessive, LiferaOmics) PMID:29202928 PMID:38637313
